Organism: Homo sapiens
Source: Rat Genome Database Pathway Ontology annotations
Evidence codes: IEA electronic annotation; IMP mutant phenotype; TAS traceable author statement

Genes annotated directly (18):
- APC (APC regulator of Wnt signaling pathway): TAS PMID:18432252; IEA from KEGG
- AXIN1 (axin 1): TAS PMID:18432252; IEA from KEGG
- AXIN2 (axin 2): TAS PMID:18432252; IEA from KEGG
- BRAF (B-Raf proto-oncogene, serine/threonine kinase): IMP PMID:18098337; IEA from KEGG
- CTNNB1 (catenin beta 1): TAS PMID:18432252; IEA from KEGG
- KRAS (KRas proto-oncogene, GTPase): TAS PMID:16112461; IEA from KEGG
- MLH1 (mutL homolog 1): TAS PMID:11900875; IEA from KEGG
- MSH2 (mutS homolog 2): TAS PMID:11900875; IEA from KEGG
- MSH6 (mutS homolog 6): TAS PMID:11900875; IEA from KEGG
- PMS1 (PMS1 homolog 1, mismatch repair system component): TAS PMID:11900875
- PMS2 (PMS1 homolog 2, mismatch repair system component): TAS PMID:11900875
- SMAD2 (SMAD family member 2): TAS PMID:17613544; TAS PMID:18662538; IEA from KEGG
- SMAD3 (SMAD family member 3): TAS PMID:17613544; IEA from KEGG
- SMAD4 (SMAD family member 4): TAS PMID:17613544; TAS PMID:18662538; IEA from KEGG
- SMAD7 (SMAD family member 7): TAS PMID:18662538
- TGFB1 (transforming growth factor beta 1): TAS PMID:17613544; IEA from KEGG
- TGFBR1 (transforming growth factor beta receptor 1): TAS PMID:17613544; IEA from KEGG
- TGFBR2 (transforming growth factor beta receptor 2): TAS PMID:17613544; TAS PMID:18662538; IEA from KEGG

Genes annotated directly: IEA from KEGG (47):
- AKT1 (AKT serine/threonine kinase 1)
- AKT2 (AKT serine/threonine kinase 2)
- AKT3 (AKT serine/threonine kinase 3)
- APC2 (APC regulator of Wnt signaling pathway 2)
- APPL1 (adaptor protein, phosphotyrosine interacting with PH domain and leucine zipper 1)
- ARAF (A-Raf proto-oncogene, serine/threonine kinase)
- BAD (BCL2 associated agonist of cell death)
- BAX (BCL2 associated X, apoptosis regulator)
- BCL2 (BCL2 apoptosis regulator)
- BIRC5 (baculoviral IAP repeat containing 5)
- CASP3 (caspase 3)
- CASP9 (caspase 9)
- CCND1 (cyclin D1)
- CYCS (cytochrome c, somatic)
- DCC (DCC netrin 1 receptor)
- FOS (Fos proto-oncogene, AP-1 transcription factor subunit)
- GSK3B (glycogen synthase kinase 3 beta)
- JUN (Jun proto-oncogene, AP-1 transcription factor subunit)
- LEF1 (lymphoid enhancer binding factor 1)
- MAP2K1 (mitogen-activated protein kinase kinase 1)
- MAPK1 (mitogen-activated protein kinase 1)
- MAPK10 (mitogen-activated protein kinase 10)
- MAPK3 (mitogen-activated protein kinase 3)
- MAPK8 (mitogen-activated protein kinase 8)
- MAPK9 (mitogen-activated protein kinase 9)
- MSH3 (mutS homolog 3)
- MYC (MYC proto-oncogene, bHLH transcription factor)
- PIK3CA (phosphatidylinositol-4,5-bisphosphate 3-kinase catalytic subunit alpha)
- PIK3CB (phosphatidylinositol-4,5-bisphosphate 3-kinase catalytic subunit beta)
- PIK3CD (phosphatidylinositol-4,5-bisphosphate 3-kinase catalytic subunit delta)
- PIK3CG (phosphatidylinositol-4,5-bisphosphate 3-kinase catalytic subunit gamma)
- PIK3R1 (phosphoinositide-3-kinase regulatory subunit 1)
- PIK3R2 (phosphoinositide-3-kinase regulatory subunit 2)
- PIK3R3 (phosphoinositide-3-kinase regulatory subunit 3)
- PIK3R5 (phosphoinositide-3-kinase regulatory subunit 5)
- RAC1 (Rac family small GTPase 1)
- RAC2 (Rac family small GTPase 2)
- RAC3 (Rac family small GTPase 3)
- RAF1 (Raf-1 proto-oncogene, serine/threonine kinase)
- RALGDS (ral guanine nucleotide dissociation stimulator)
- RHOA (ras homolog family member A)
- TCF7 (transcription factor 7)
- TCF7L1 (transcription factor 7 like 1)
- TCF7L2 (transcription factor 7 like 2)
- TGFB2 (transforming growth factor beta 2)
- TGFB3 (transforming growth factor beta 3)
- TP53 (tumor protein p53)

Pathway: colorectal cancer pathway
Colorectal cancer are malignant tumors of the colon and rectum. Both risk factors usually relating to life style such as physical exercise or use of tobacco and genetics contribute to the development of the condition. Mutations in the components of canonical Wnt and Smad-dependent TGF-beta signaling and of DNA mismatch repair pathways  have been associated with the pathogenesis of colorectal cancer pathway.
Identifier: PW:0000612
Parent terms: is a gastrointestinal cancer pathway
